# Hoarseness

Organism: Homo sapiens
Source: DisGeNET, all sources
Class: Sign or Symptom

Score 0.1 to 0.3 (64):
ELN, MATR3, ECM1, MYH14, ADAR, AGA, ACAN, SERPING1, C1R, SLC26A2, EDA, EZH2, FBN1, GPC4, FLII, FLNA, AFF2, GPC3, GTF2I, HRAS, IDS, KRT17, LAMA3, LAMB3, LAMC2,
LIFR, LIMK1, LTBP3, RFC2, SDHC, SDHD, THRA, TRH, CLIP2, EED, BAZ1B, AIP, TRIP12, GTF2IRD1, MFN2, GNE, DEAF1, RNASEH2A, SLC19A2, RAI1, TREX1, IQSEC2, SPART, SUZ12, LEMD3,
SAMHD1, SIN3A, TBL2, MLXIPL, SDHAF2, ARID1B, TRPV4, IFIH1, NSD1, GNPTAB, CDC73, RNASEH2B, GPR101, RNASEH2C

Score below 0.1, mostly text-mined (20):
TUBB4A, PTH, ABCB6, ASAH1, ALB, BMP2, CALCR, CALR, CSHL1, FLNC, RBPJ, MCL1, MTR, PNN, PTEN, SLC6A8, TTR, TUBB3, SMPX, PLF

UMLS: C0019825
